# vaginal atresia

Organism: Homo sapiens
Source: Harmonizome dataset HPO Gene-Disease Associations
Set type: phenotype
Association: gene-phenotype associations by mapping disease genes to disease phenotypes
Measurement: association by data aggregation

Congenital occlusion of the vagina or adhesion of the walls of the vagina causing occlusion. (Human Phenotype Ontology, HP_0000148)

Genes (25):
- TTC8 (tetratricopeptide repeat domain 8)
- BBS1 (Bardet-Biedl syndrome 1)
- FREM2 (FRAS1 related extracellular matrix 2)
- TRIM32 (tripartite motif containing 32)
- BBS7 (Bardet-Biedl syndrome 7)
- BBS10 (Bardet-Biedl syndrome 10)
- FGFR2 (fibroblast growth factor receptor 2)
- IFT27 (intraflagellar transport 27)
- RET (ret proto-oncogene)
- ITGA8 (integrin subunit alpha 8)
- BBS5 (Bardet-Biedl syndrome 5)
- PAX2 (paired box 2)
- WDPCP (WD repeat containing planar cell polarity effector)
- ARL6 (ARF like GTPase 6)
- WNT3 (Wnt family member 3)
- GRIP1 (glutamate receptor interacting protein 1)
- MKKS (MKKS centrosomal shuttling protein)
- BBS4 (Bardet-Biedl syndrome 4)
- MKS1 (MKS transition zone complex subunit 1)
- CEP290 (centrosomal protein 290)
- BBS9 (Bardet-Biedl syndrome 9)
- FRAS1 (Fraser extracellular matrix complex subunit 1)
- BBS2 (Bardet-Biedl syndrome 2)
- LZTFL1 (leucine zipper transcription factor like 1)
- BBS12 (Bardet-Biedl syndrome 12)

Link: http://compbio.charite.de/hpoweb/showterm?id=HP:0000148
